Set: GOMF_CARDIOLIPIN_BINDING
Species: Mus musculus
Database: MSigDB 2026.2.Mm, GO molecular function
Description: cardiolipin binding
Exact source: GO:1901612

Members (16):
- Opa1 (OPA1, mitochondrial dynamin like GTPase)
- Atp8b1 (ATPase, class I, type 8B, member 1)
- Stoml2 (stomatin (Epb7.2)-like 2)
- Ckmt2 (creatine kinase, mitochondrial 2)
- Rpe65 (retinal pigment epithelium 65)
- Uqcc3 (ubiquinol-cytochrome c reductase complex assembly factor 3)
- Irgm1 (immunity-related GTPase family M member 1)
- Plekhn1 (pleckstrin homology domain containing N1)
- Nme4 (NME/NM23 nucleoside diphosphate kinase 4)
- Irgm2 (immunity-related GTPase family M member 2)
- Mme (membrane metallo endopeptidase)
- Gsdmd (gasdermin D)
- Ucp1 (uncoupling protein 1 (mitochondrial, proton carrier))
- Igtp (interferon gamma induced GTPase)
- Spata18 (spermatogenesis associated 18)
- Gsdme (gasdermin E)
